Organism: Homo sapiens
Source: Enrichr library GO Biological Process 2026
Set type: genes annotated to a Gene Ontology biological process
Resource: http://www.geneontology.org/

Genes (39):
RRAGA, CAPN2, RRAGC, LAMTOR5, GRIN1, LAMTOR4, ATP6V1E1, TMBIM6, ATP6V0C, KLHL22, SH3BP4, CUL3, NSMF, LAMTOR2, SLC38A9, ATP6AP1, ATP6V1D, XBP1, ATP6V1A, LAMTOR3, NEURL1, ATP6V0D1, IPO5, MTOR, RPTOR,
RRAGB, CPEB1, GPRC6A, CPEB4, RBX1, CPEB3, MEAK7, LAMTOR1, SESN2, SPAAR, RRAGD, LARS1, GLRA1, GLRA2

Gene set: Response to Amino Acid (GO:0043200)
